microRNA set: microtubule severing
Species: Homo sapiens
Database: miEAA, miRPathDB GO Biological process mature

microRNAs (1):
hsa-miR-6512-5p
